# semaphorin receptor binding

Organism: Xenopus tropicalis
Source: Gene Ontology annotations
Aspect: molecular function
Evidence codes: IBA biological aspect of ancestor; IEA electronic annotation

Binding to a semaphorin receptor.

Genes annotated directly (2):
- sema3fl (semaphorin 3F like): enables, IBA
- sema4g (semaphorin 4G): enables, IEA

Genes annotated directly: enables, IEA; IBA (16):
sema3a, sema3b, sema3c, sema3d, sema3e, sema3f, sema4a, sema4b, sema4c, sema4d, sema5b, sema6a, sema6b, sema6c, sema6d, sema7a

Identifier: GO:0030215
Parent terms: is a signaling receptor binding
